delta(3,5)-delta(2,4)-dienoyl-CoA isomerase activity
Candida albicans SC5314, Gene Ontology annotations

Catalysis of the reaction: a (3E,5Z)-dienoyl-CoA = a (2E,4E)-(5,6-saturated)-dienoyl-CoA.

Identifier: GO:0051750
Synonyms: delta(3,5),delta(2,4)-dienoyl-coenzyme A isomerase activity; delta3,5-delta2,4-dienoyl-CoA isomerase activity
Parent terms: is a intramolecular oxidoreductase activity, transposing C=C bonds
Aspect: molecular function
Evidence codes: IBA biological aspect of ancestor

Genes annotated directly (1):
- CAALFM_C306730WA (uncharacterized protein): enables, IBA
